# epithelial cilium movement involved in extracellular fluid movement

Organism: Macaca mulatta
Source: Gene Ontology annotations
Aspect: biological process
Evidence codes: IBA biological aspect of ancestor; IEA electronic annotation

The directed, self-propelled movement of cilia of epithelial cells. Depending on the type of cell, there may be one or many cilia per cell. This movement is usually coordinated between many epithelial cells, and serves to move extracellular fluid.

Genes annotated directly (4):
- SPAG17 (sperm associated antigen 17): involved in, IBA
- ADCY10 (adenylate cyclase 10): involved in, IEA
- DNAAF4 (dynein axonemal assembly factor 4): involved in, IBA
- DNAAF2 (dynein axonemal assembly factor 2): involved in, IBA

Further genes annotated to more specific terms (4):
CCDC39, DNAAF11, ODAD4, RFX3

Identifier: GO:0003351
Parent terms: is a cilium movement; is a extracellular transport; is a microtubule-based transport
Child terms with annotated genes: epithelial cilium movement involved in determination of left/right asymmetry (4); mucociliary clearance (1)
